# C-4 methylsterol oxidase activity

Organism: Xenopus tropicalis
Source: Gene Ontology annotations
Aspect: molecular function
Evidence codes: IBA biological aspect of ancestor

Catalysis of the reaction: 4,4-dimethyl-5alpha-cholest-7-en-3beta-ol + 6 Fe(II)-[cytochrome b5] + 5 H+ + 3 O2 = 4alpha-carboxy-4beta-methyl-5alpha-cholest-7-ene-3beta-ol + 6 Fe(III)-[cytochrome b5] + 4 H2O.

Genes annotated directly: enables, IBA (5):
ch25h, faxdc2, LOC100497262, LOC100497425, msmo1

Identifier: GO:0000254
Synonyms: 4-methylsterol oxidase activity
Parent terms: is a oxidoreductase activity, acting on paired donors, with incorporation or reduction of molecular oxygen, another compound as one donor, and incorporation of one atom of oxygen
